Organism: Mus musculus
Source: Gene Ontology annotations
Aspect: biological process
Evidence codes: IC inferred by curator

Genes annotated directly (1):
- Mpi (mannose phosphate isomerase): acts upstream of or within, IC PMID:16339137

GO term: glycolytic process from mannose through fructose-6-phosphate
The chemical reactions and pathways resulting in the breakdown of mannose into pyruvate, occurring through a fructose-6-phosphate intermediate, with the concomitant production of ATP and NADH.
Identifier: GO:0061619
Parent terms: is a mannose catabolic process; is a glycolytic process through fructose-6-phosphate
